Organism: Rattus norvegicus
Source: miEAA, GO Annotations indirect mature

microRNAs (2):
rno-miR-133a-5p, rno-miR-141-3p

microRNA set: meiotic spindle (GO:0072687)
